microRNA set: platelet alpha granule (GO:0031091)
Species: Rattus norvegicus
Database: miEAA, GO Annotations indirect mature

microRNAs (3):
rno-miR-320-3p, rno-miR-206-3p, rno-miR-1-3p
